# nuclear migration along microtubule (GO:0030473)

Organism: Saccharomyces cerevisiae
Source: YeastEnrichr library GO Biological Process 2018
Set type: genes annotated to a Gene Ontology biological process

Genes (15):
- BIM1 (microtubule-binding protein BIM1)
- DYN1 (dynein heavy chain)
- DYN2 (dynein light chain)
- DYN3 (dynein light intermediate chain)
- KAR9 (Kar9p)
- KIP2 (Kip2p)
- KIP3 (tubulin-dependent ATPase KIP3)
- NDL1 (Ndl1p)
- NUM1 (Num1p)
- PAC1 (Pac1p)
- PAC11 (dynein intermediate chain)
- SPC72 (gamma-tubulin complex subunit SPC72)
- TUB1 (alpha-tubulin TUB1)
- TUB2 (beta-tubulin)
- TUB3 (alpha-tubulin TUB3)
